Set: PMC4999138-pone.0161504.s004.xlsx-S4 Table-S4 Table Genes Pool 1- Down-Regulated In Both Normal And PE Placentae
Species: Homo sapiens
Database: Enrichr library Rummagene signatures
Study: PMC4999138
Set type: gene sets mined from supplementary tables of open-access papers
Resource: https://rummagene.com/

Labelled down (892):
KLK11, CRYGD, UGT2B17, IL22RA1, KLHL41, DNASE2B, RIMBP2, SPAG11A, FBXO39, LIM2, PF4, QTGAL, MYLK3, MYH8, OR4N4, ZIC4, OR13D1, SSX4B, HTR2C, CNDP1, CT45A3, CAPS2, DMRTA1, XIRP1, SERPINB11,
SRA1, IFNB1, TRIM59, TAAR5, TMIE, TXNDC2, TMPRSS11B, AKR1C1, TTC21B, RBPJL, WFDC11, SLC4A5, TRMT5, ATP2A1, NKX6-1, PLIN5, ST6GALNAC5, WNT8A, LYPD4, H3C13, MCF2L, ORM2, P2RY12, DCSTAMP, ZNF117,
WFDC10A, SRMS, SLC34A3, LCN6, KLRC1, MYH2, SPATA4, ST6GAL2, GRID2, HAVCR1, CFC1B, KCNG3, MST1R, SLC2A2, MBD3L3, CCDC110, CNOT6L, OR1E1, CLVS1, LRRIQ1, TSSK4, NUDT11, CELF3, PCDHB10, SMYD1,
CYP4F11, ALDH1L1, OTC, KLHL1, FSTL4, TLR2, JAKMIP3, KIR2DL2, S100A2, SLC3A1, DNAH8, CYP2C19, BHMT2, CIB4, TMEM89, TAS2R36, OR51B2, MUC17, GALNTL5, RIBC2, OR10H5, CALCA, CHIA, PRM2, RIMS2,
RGS7, PCDHA8, SLIT1, TMEM132D, PCDH8, ALX1, C9, CYP4F2, SSX3, CDH4, NDST3, GALP, LMAN1L, TMEM182, GABRG1, SERPINB3, CNGA4, RNF5, MPP3, IFNA14, POLR3G, GALR2, SMC1B, KLRC4-KLRK1, KRTAP3-1,
ZIC1, CFAP95, MSMB, ADCY2, IFNA21, CAMK2N2, NKX2-5, ZDHHC19, CT45A5, OR5L2, SLC17A6, MKX, CNTN1, TUBA3D, CT45A9, DEFB118, SPSB4, MT1X, ELFN2, OR6K2, TYRP1, PTCRA, IGFN1, GUCY2C, EMX1,
CNTN6, ESPN, KRTAP4-12, FCRLA, OR5AK2, TPO, CUL3, VSTM2L, PRG4, AKR1D1, CAPN13, TRPM5, OR1A1, LIN28A, SHBG, ODAM, CCDC141, IQUB, MBD3L4, NPY, DYDC1, PCDH15, SLC35G4, TENT5D, ATP8A1,
B4GALNT1, SAA1, BPIFB1, PAH, SLC5A9, KCNJ1, PLCH1, APOBEC1, PLPPR5, SULT2A1, CRYGC, MAP3K19, AMPD1, KIR3DL3, PKDREJ, KRTAP4-11, RFPL3, SSX2, TAS2R43, DEFA5, COL10A1, IFNA4, ATP2B2, DEFB4A, MSTN,
LCE3D, MBTD1, CCDC57, STPG2, PNMA2, TECRL, OR4N2, CTAGE9, KIR2DL4, OTOS, PALM2AKAP2, TKTL2, CT45A7, COL19A1, KCNC1, UTS2B, CCDC38, HOXC12, ZNF728, ULBP1, ZPLD1, OR3A1, GRPR, TAS2R45, EFCAB12,
SPINK7, SLC35G6, DSG1, SPAG11B, MYO15A, ZNF284, FAM47DP, TAS2R50, ARHGEF4, SLC7A14, JCHAIN, CPXCR1, TAS2R46, KRT40, SLITRK5, SPINK6, MIP, GJD2, LRRC19, H3C14, CYP4F12, KRTAP4-7, FRMD7, ZNF90, TNFRSF18,
SSX6P, TSGA13, CADM2, CCNA1, C1QTNF9B, IFNA8, PCDHB5, ESM1, PCDHB1, AFM, SLC36A3, ANXA10, CBLN1, PTCH2, SLC17A7, EPX, PPP1R17, LGI1, TTLL10, LONRF3, PADI3, VSIG1, ACSM2B, VSTM2A, CSMD3,
IFNL3, PNMA5, PGAM2, CYP17A1, ANKRD2, SLC35G3, SSX5, CNGA3, CFAP47, CELA3B, UGT2A1, TFAP2E, GRIA4, NIPSNAP3A, SERPINA9, CCDC196, ULBP3, TUBA3C, NPY2R, NEUROG2, TMEM220, KY, HTR5A, TEX11, AMELX,
MAGEB6, STARD6, TSSK2, GPR83, SIX6, RAB40AL, PDILT, LHFPL3, TNNI1, RAB3C, SERPINB13, CABS1, USP44, CT45A8, FGF16, PFKFB1, EXD1, APOA2, CTAGE8, CCL8, OR8D2, WDR49, NIPSNAP3B, FABP3, IFNA5,
PCDHB8, ODR4, ABCE1, IL17A, ACMSD, DUSP21, OR1E3, KIR2DL3, PPARGC1A, AKR7A3, LYZL4, ANKS4B, KCTD4, DDX4, CYP2A7, KHDRBS2, KIR2DL5B, SRPK3, APOA4, KRTAP6-2, KIR2DS3, MAST1, CHD5, SEMA3E, ABCC12,
TPH1, RAB39A, ZNF287, CFHR3, AJAP1, OR10T2, SSX4, FAM81A, SAMD13, KIR2DL5A, SSX1, CCR8, OR1C1, POU3F2, G6PC1, NXPE4, SLC26A3, ZNF221, CNTD1, CACNA1E, APOH, CYP3A43, ADAM32, RTKN2, HECTD4,
SH3GL2, TAS2R30, TAS2R31, MT2A, CHL1, MIXL1, UGT2B15, TACR3, GPR85, RFPL4AL1, CEACAM21, B4GALNT3, UGT2B11, FOLH1B, EGF, DSG3, CA7, KIR3DL1, EEF1A2, GALNT17, PHF21B, FAM47A, IFNA6, TAS2R38, COL4A4,
KRTAP4-6, LENEP, LRP1B, GABRA1, GPR174, NUDT10, IFNE, SLC22A8, GABRG3, KCNA2, UNC79, IRX5, KIR2DS5, SLC32A1, AKR1C3, TGM5, IFNA2, CHRM1, MAGEB4, DENND1B, H3C15, MYRIP, PRM1, CFAP43, NPVF,
PDC, HOXC11, IFNA10, LRRC43, UGT2B7, CRISP1, GNRHR, HPN, SGCZ, PPFIA2, CPB2, GRIK4, KCNE3, CELA3A, ANGPT4, OR3A3, TAS2R19, OR5L1, OR4N4C, TMED6, SLC26A9, SLC39A2, DNAH12, MBD3L2B, CTRC,
DAB1, ACSM2A, DACH2, AGMO, MUSK, ULBP2, MAGEB6B, PRDM13, PCDHB9, PTGDR, HMX1, CLEC3A, MYF6, KASH5, BRSK2, TREH, MTBP, SLC4A9, RIPPLY2, CT45A2, KRT74, ZNF708, HMGB4, CD8B2, OR10H2,
FOLH1, FAM47B, SLC18A2, PCDHA6, LGI3, GDF10, NEK4, AANAT, KCNE2, AQP4, NRTN, NUDT13, AKR1C2, F13B, TAS2R33, PRDM12, CDK15, TAS2R13, ABCG5, SNORC, GRIK3, SLC35G5, DMBX1, HEPACAM, CT45A6,
CRYBA1, ELAVL4, TTPA, CTAGE6, PAPOLB, CHST9, CELF5, BARHL1, TNFSF18, CD8B, SPATA6L, AVPR1B, NTN3, IFNL1, ALX4, LECT2, ABCA13, OR4K1, ONECUT2, FATE1, CTAGE15, SERTM1, SFTPC, MBD3L2, ODF1,
XIRP2, CSMD2, RRH, AKR1C4, H2BC18, ANKRD34B, KRT35, LCE3B, CCDC71L, TFF2, ANKRD29, RAB40A, KIR2DS4, ESCO2, H1-1, KLHL34, RBM46, MRGPRX2, FAIM2, CCDC7, TEKT4, PKD2L2, CPEB1, CYP2C18, UGT2B10,
POU2AF1, CYP2A6, GKN2, AIMP1, PLA2G3, ZNF716, GRID1, TAS2R20, ABCG8, SERPINB4, PCP2, SLC39A12, TKTL1, NLRP5, CCSER1, CTAGE4, PROZ, HS6ST3, CFHR4, SYT14, THAP2, ASB10, GSX1, SLC5A4, ABCD2,
AHRR, GFI1B, ADARB2, CYP3A5, ST6GALNAC3, OR1A2, TAFA5, TAS2R42, SUCNR1, PTF1A, CATSPERD, FAM186B, RHO, AGXT2, CCR5, GAD2, SMPX, IAPP, UTF1, SLCO6A1, SPATA17, IFNA7, OOSP2, GPR75, CCL17,
PF4V1, GCG, CSN1S1, MYO18B, CCDC83, IFNL2, MBD3L5, SLC22A10, DLGAP2, PRG3, PCDHGA3, TMPRSS12, GAPDHS, SLC6A5, CRYGA, PCSK2, ADAM22, SFRP5, DNMT3L, GALR1, BLK, LRRC73, SSX2B, CDHR3, OR5AK3P,
SDR9C7, ITGA8, CHD2, AKR7A2, CACNG8, SLC51B, FAM187B, MTNR1A, CST9, VHL, TMSB4X, GRM8, CCL11, KCTD16, CD226, ELAVL2, MYH1, KIF12, CACNG3, CCL13, TRPM8, TGM1, PTK6, LCE3E, APOC4,
GLB1L3, ANO4, IFNA17, TTBK1, CLPS, ORM1, C8A, FRMD5, ADH4, AVPR1A, IFNA16, RFPL4A, CDX4, KLHL32, NEUROD1, ZNF490, CACNB2, KIR2DL1, KLRC4, CST9LP1, KLHL10, SLC7A3, ZNF804B, WDR31, UGT2B28,
RPE65, KCNK15, PDZD9, NME5, SPINK4, H2AC4, SSX7, SLC22A9, ZNF732, OPALIN, GPR141, THRSP, TNFSF11, TAFA1, DAPL1, PCSK1, MAGEB1, BDH2, HTR1B, CFAP157, CFC1, SLC22A13, B3GALT1, HSPB9, SSX9P,
SYNGR4, GPR25, ZNF566, OTOP2, CASR, TMEM179, NELL1, PCDHB13, ENPP6, LMX1A, ZNF880, ENTHD1, CCDC70, CATSPERT, DEFB4B, ATP1B4, ADAM11, OR10H1, NLRP14, TUBA8, WNT1, NMNAT3, NEGR1, ZNF595, KIR2DP1,
TMEM232, TMEM132B, MACC1, IFNA13, F9, ENHO, BCL2L15, CYP2A13, PRR35, ZNF718, SLC26A4, WDR17, IL31, SAA2, FRK, SPICE1, SYT13, LIPI, SGIP1, CRYBA4, SNX31, DGKI, RFPL2, RGS13, AQP5,
TFF1, ZNRF4, CFHR1, ICAM5, OR10C1, RAB26, WDR72, GSDMC, PCDHA1, USP31, CUX2, DRC1, HOXD8, CNGB3, KRTAP6-3, KBTBD12, FAM170A, SPRR4, LDLRAD1, C2CD4A, ZNF726, RSPO1, KIR3DS1, CSRP3, IFNA1,
RGSL1, OLIG2, MEP1B, GRM3, DCC, PCDHB16, SLC25A33, GALNT5, PRMT8, MRGPRX3, PLCZ1, NTSR1, ZFHX4, PNLIP, TPH2, KRTAP19-3, KLK4, CYP2C9, RAB40B, PCDHGA2, GARIN4, KIR3DP1, SSX8P, SLITRK6, H2AC8,
SPAG6, SHCBP1L, RFPL1, CEP170, LHFPL5, FAM47C, SLC22A25, KCNJ3, WFDC10B, PMP2, MIA2, CACNA1F, IL2RG, RND1, KIR3DL2, CNTN3, CST9L, HTR1A, KIR2DS1, SCP2D1, ELMOD1, AMELY, GPR39, LY6G5B, SUMO1,
SYT10, ASAH2, SPTBN5, KIR2DS2, LCN12, GGT6, AMPD2, NTM, TCERG1L, PCDHA5, SPTLC3, TDRD5, CT45A1, KLRK1, OR10A2, CT45A10, CTTNBP2, SPZ1, OR10A5, SPRN, KRTAP6-1, ERBB4, ZIC5, CTAGE1, OR7G3,
C1QTNF9, SIAH3, ELAPOR1, LCE3C, MYOM3, CD101, NKX2-1, SPTSSB, ST8SIA3, OR7D4, MYH4, CAPZA3, MAGEB2, CCER1, STRA8, EPHB1, LCE3A, TEKT5, OR6N1, MBL2, FYB2, OTX2, PLPPR3, H1-8, SMR3A,
CLEC4F, SLC6A3, PLG, HRH3, SPATA33, UGT2B4, AKR7L, SLCO1C1, NR1I3, CFHR2, ADAD1, TMC2, ADCYAP1, SPATS1, GPR119, PASD1, CFAP44
